Organism: Homo sapiens
Source: miEAA, NPInter mature

microRNAs (1):
hsa-miR-186-3p

microRNA set: MZT2B
